Gene set: MP_ABNORMAL_PILOMOTOR_REFLEX
Species: Mus musculus
Database: MSigDB 2026.2.Mm, Mammalian Phenotype Ontology
Description: anomaly in the involuntary bristling of hairs that occurs when an organism is cold or experiences strong emotions such as fear or awe
Exact source: MP:0001492

Members (13):
Dnm1l, Hfe, Htr2c, Lif, Mboat7, Mecp2, Mir199a-2, Opa3, Ptpn2, Rb1, Scn8a, Sele, Selp
